# pho (pleiohomeotic)

Organism: Drosophila melanogaster
Source: TransmiR v3, ChIP-seq

Level 1: binding at a predicted promoter (178):
dme-bantam, dme-let-7, dme-mir-10, dme-mir-100, dme-mir-1000, dme-mir-1001, dme-mir-1003, dme-mir-1005, dme-mir-1006, dme-mir-1009, dme-mir-1010, dme-mir-1012, dme-mir-1013, dme-mir-1015, dme-mir-1016, dme-mir-1017, dme-mir-10404, dme-mir-11, dme-mir-11182, dme-mir-12, dme-mir-124, dme-mir-125, dme-mir-13a, dme-mir-13b-1, dme-mir-13b-2,
dme-mir-14, dme-mir-184, dme-mir-190, dme-mir-2281, dme-mir-2282, dme-mir-2283, dme-mir-2489, dme-mir-2492, dme-mir-2493, dme-mir-2495, dme-mir-2496, dme-mir-2497, dme-mir-2498, dme-mir-2499, dme-mir-2500, dme-mir-2501, dme-mir-263a, dme-mir-275, dme-mir-276a, dme-mir-276b, dme-mir-277, dme-mir-278, dme-mir-279, dme-mir-281-1, dme-mir-281-2,
dme-mir-282, dme-mir-283, dme-mir-284, dme-mir-287, dme-mir-2a-1, dme-mir-2a-2, dme-mir-2b-1, dme-mir-2b-2, dme-mir-2c, dme-mir-303, dme-mir-304, dme-mir-305, dme-mir-306, dme-mir-307a, dme-mir-308, dme-mir-310, dme-mir-311, dme-mir-312, dme-mir-313, dme-mir-314, dme-mir-315, dme-mir-317, dme-mir-318, dme-mir-33, dme-mir-34,
dme-mir-3641, dme-mir-3642, dme-mir-3643, dme-mir-3644, dme-mir-3645, dme-mir-375, dme-mir-4908, dme-mir-4909, dme-mir-4910, dme-mir-4911, dme-mir-4912, dme-mir-4913, dme-mir-4915, dme-mir-4919, dme-mir-4940, dme-mir-4941, dme-mir-4943, dme-mir-4944, dme-mir-4945, dme-mir-4946, dme-mir-4947, dme-mir-4948, dme-mir-4949, dme-mir-4951, dme-mir-4953,
dme-mir-4954, dme-mir-4955, dme-mir-4956, dme-mir-4957, dme-mir-4958, dme-mir-4959, dme-mir-4960, dme-mir-4961, dme-mir-4962, dme-mir-4963, dme-mir-4964, dme-mir-4965, dme-mir-4967, dme-mir-4968, dme-mir-4969, dme-mir-4970, dme-mir-4971, dme-mir-4972, dme-mir-4973, dme-mir-4974, dme-mir-4975, dme-mir-4977, dme-mir-4978, dme-mir-4980, dme-mir-4981,
dme-mir-4984, dme-mir-4985, dme-mir-4987, dme-mir-7, dme-mir-79, dme-mir-8, dme-mir-929, dme-mir-92a, dme-mir-92b, dme-mir-9369, dme-mir-9370, dme-mir-9371, dme-mir-9372, dme-mir-9373, dme-mir-9374, dme-mir-9375, dme-mir-9376, dme-mir-9377, dme-mir-9378, dme-mir-9379, dme-mir-9380, dme-mir-9382, dme-mir-9384, dme-mir-9385, dme-mir-9388,
dme-mir-954, dme-mir-955, dme-mir-965, dme-mir-966, dme-mir-967, dme-mir-970, dme-mir-971, dme-mir-972, dme-mir-973, dme-mir-974, dme-mir-980, dme-mir-982, dme-mir-987, dme-mir-988, dme-mir-991, dme-mir-992, dme-mir-993, dme-mir-994, dme-mir-995, dme-mir-996, dme-mir-997, dme-mir-998, dme-mir-999, dme-mir-9a, dme-mir-9b,
dme-mir-9c, dme-mir-iab-4, dme-mir-iab-8
